# WAY-306964

Organism: Homo sapiens
Source: Probes & Drugs

Targets (5):
- ALDH1A1 (aldehyde dehydrogenase 1 family member A1): biochemical pActivity 5.05
- KMT2A (lysine methyltransferase 2A): biochemical pActivity 4.5
- LMNA (lamin A/C): biochemical pActivity 4.85
- PTPN11 (protein tyrosine phosphatase non-receptor type 11): biochemical pActivity 4.85
- RORC (RAR related orphan receptor C): biochemical pActivity 4.65
